inviable elongated vegetative cell with abnormal septum
Schizosaccharomyces pombe, PomBase single-locus phenotype annotations

A cell morphology phenotype in which a vegetatively growing cell is inviable, is elongated, and contains one or more abnormal septa.

Identifier: FYPO:0002889
Synonyms: elongated inviable cell with abnormal septum; inviable elongated abnormally septated vegetative cell; inviable elongated cell with abnormal septum during vegetative growth; lethal; elongated vegetative cell with abnormal septum
Parent terms: is a inviable elongated vegetative cell; is a abnormal septum during vegetative growth
Child terms with annotated genes: inviable elongated mononucleate vegetative cell with mislocalized septum (1); inviable elongated multinucleate vegetative cell with abnormal septum morphology (5); inviable elongated cell with fragmented nucleus and increased septum thickness (1)

Genes whose perturbation gives this phenotype (2):
- cut9 (anaphase-promoting complex TPR lobe subcomplex subunit Cut9/Apc6): cut9-41 (amino_acid_mutation, Not assayed or wild type, microscopy) PMID:15466421
- mzt1 (putative mitotic spindle organizing protein Mzt1): mzt1+ (wild_type, Knockdown, microscopy) PMID:24006493

Further genes annotated to more specific terms (7):
- rng2 (IQ motif containing GTPase activating protein)
- cdc3 (profilin)
- fim1 (fimbrin)
- cdc12 (cytokinetic formin Cdc12)
- crm1 (karyopherin/importin beta family nuclear export signal receptor Crm1)
- tbf1 (DNA-binding factor Trf1)
- mpg1 (mannose-1-phosphate guanyltransferase Mpg1)
